Organism: Homo sapiens
Source: Enrichr library Rare Diseases AutoRIF ARCHS4 Predictions
Set type: genes associated with a disease
Resource: https://amp.pharm.mssm.edu/geneshot/

Genes (200):
ABCC1, ABCD1, ACIN1, ADAR, ADORA2A, AKT1, AMPD3, ANAPC2, APH1A, ARAP1, ARHGAP31, ARHGEF11, ARHGEF2, ATP13A3, ATXN2L, ATXN7L3, B4GALT5, BCL3, BLTP2, C1QC, CAPZB, CARM1, CCAR2, CCDC71, CCR5,
CD274, CD40, CD68, CEBPB, CH507-9B2.1, CHMP4B, CHPF2, CLCN7, CMTR1, CREG1, CTSB, CTSD, CTSZ, CXCL3, DCAF15, DHX58, DLST, DNM2, DOT1L, DRAM1, DUSP5, EHBP1L1, EHD1, EHD4, EIF3B,
EIF4G1, ELF4, ELL, EMILIN2, EPOP, ERF, FBRS, FCGRT, FLII, FOSL2, FURIN, GAA, GAK, GANAB, GATAD2A, GCN1, GNAI2, GNB2, GPR84, GRAMD1A, GRINA, GRN, HELZ2, HIRA, HNRNPL,
HNRNPUL1, HTT, ICAM1, IER3, IGF2R, IL1RN, INTS1, ISY1-RAB43, KDM5C, KHNYN, KHSRP, KLF16, LAMP1, LASP1, LHFPL2, LILRB2, LILRB4, MAFG, MAN2B1, MAPKAPK2, METRNL, MGAT1, MINK1, MMP14, MMP19,
MOGS, MSC, MYH9, MYO1E, MYO9B, N4BP1, NACC1, NCOR2, NECTIN2, NFKB1, NFKB2, NFKBIE, NINJ1, NOP9, NUCB1, OGFR, PACSIN2, PFKFB3, PHRF1, PI4K2A, PI4K2B, PIK3R5, PIM3, PLAUR, PLCB3,
PLEKHM2, PLEKHO2, PNPLA6, PPARD, PPIF, PPP6R1, PRRC2A, PSAP, PTBP1, PTPN1, RAB35, RAB5C, RAB7B, RAPGEF1, RELB, REXO1, RIPK1, RNF19B, SART1, SBNO2, SCAF1, SDF4, SEC16A, SEC61A1, SEPTIN9,
SIGLEC1, SIRPA, SLAMF7, SLC15A3, SLC2A6, SLC4A2, SMG5, SNX9, SOCS1, SOCS3, SPHK1, SPSB1, SQOR, SRC, SUPT6H, SZRD1, TAOK2, TBC1D2B, TFE3, TICAM1, TLN1, TMBIM1, TMEM127, TMEM259, TMEM63B,
TNFAIP2, TNFRSF1B, TNIP1, TOM1, TRAF1, TRAPPC10, TRIM25, TRIP10, TTYH3, TYMP, U2AF2, UBE2Z, UNC93B1, UPF1, USF2, USP12, VAC14, VASP, WDR1, WDR81, XAB2, ZC3H12A, ZDHHC5, ZNF710, ZNF865

Set: Squamous cell carcinoma of the head and neck
